Organism: Gallus gallus
Source: miRDB v6.0
Method: targets predicted by MirTarget, scored from 50 to 100; a score above 80 is most likely real

Predicted targets, score 80 to 90 (159):
GNG2 NSUN3 TNPO1 TBCEL LOC107052933 SH3PXD2A DLG1 NRP2 NHLRC2 SCNN1G SERINC5 ADAMTS20 ITGA8 RNF128 BAG3 PIK3R3 A1CF CCND1 STAC EDN2 KIFC2 HOXA6 ERAL1 TAOK1 NKIRAS2
MAPK8 WHSC1 FAM105A KRT24 POU4F1 PPP2R5C ALDH6A1 PPP4R3B PUDP CALML3 CAMK2N1 CLTC MUC13 ADRA2C ATF2 FSD2 ADRA1D THAP6 TROVE2 LAMP1 IGDCC3 HECW2 SPRY3 SMARCC1 PRSS12
CCSER1 CREB3L2 PNPLA3 STRN EPHA5 ELOVL7 FAM174A EPC2 CAPN6 TRIM39.1 CLDN1 SAMD4A BEND5 PDE4D ADPGK MALSU1 SLBP SCUBE1 LOC422276 SIM1 ADAMTS5 NREP SLC2A13 ZDHHC23 ALOX5
GUCY1A2 KLHL31 MUC27 RBFOX1 ACTN1 PRMT1 ZRANB2 SOCS6 PTBP1 MAU2 NDST2 TNFSF10 ADAMTS9 KMT2C FAM102B TNFSF13B SS18 RAD51B DPAGT1 INO80D PRKX CBR3 PIK3IP1 PCDH8 FAM155A
BRE CIPC CDH11 SEPTIN5 BMP10 PRR5L DENND10 C2CD2 NFKBIZ CPEB3 WBP1L DCX PHKA2 PPM1B SMYD3 KPNB1 CACNG5 CAPN9 TBLX1 MATN1 BARD1 SLC12A9 HMMR KLF7 CLVS2
SKI SLC7A11 PXDN TAF8 KCNJ6 MRPL3 NR2F1 XKR4 GPR146 FGFR2 EXOC6B NRBF2 UHRF1 TTC13 AP1S2 STON2 DLX1 ADAMTS15 ADAMTSL2 LPCAT2 PSMD3 BCR CRKL ABCC10 CHORDC1
GAB2 SDHA IGFBP2 CDC42 SLMAP LYSMD3 CAMSAP1 LIN7A LOC396098

Predicted targets, score 90 to 100 (74):
AACS, ABCG5, ADAMTS12, ANKRD13A, ANKRD9L, ANO6, ATXN2, BCL11A, BMP3, CACHD1, CCDC32, CLCN4, CLPX, CRAMP1, CUL3, DIPK2A, DNAAF9, DNAJC11, DYNC1LI2, ECE1, EGLN3, ELAVL2, ERBIN, EXOSC10, GMIP,
GPD2, GRIN2A, GTF2A1, H2AFYMACROH2A1, ITPR2, KCTD9, KLHL21, LOC417386, LOC427948, LRP2, MARCHF4, MOB4, MTMR9, NF1, NMT2, NTRK2, ONECUT2, ONECUT3, PIAS1, PIP4K2A, PPP2R2D, PQLC3, PTAR1, PTPRT, PUM2,
RAB10, RABGAP1L, RBBP7, RHOV, RORA, SET, SKIDA1, SLC12A8, SLC22A23, SLC9A7, SMG7, ST8SIA1, STX18, SUZ12, TC2N, TCF12, TM6SF1, TMEM200A, TMOD3, TOX3, VCL, WDR26, ZBTB7C, ZNF592

Transcript models since retired from RefSeq, score 80 or more (199):
NM_204544, XM_001234538, XM_004935497, XM_004937253, XM_004937316, XM_004937722, XM_004937723, XM_004937725, XM_004937731, XM_004942264, XM_004942764, XM_004942952, XM_004943320, XM_004943321, XM_004943322, XM_004943818, XM_004945336, XM_004945338, XM_004945340, XM_004946986, XM_004946990, XM_004946993, XM_004947062, XM_004947063, XM_004947064,
XM_004947065, XM_004947066, XM_004947068, XM_004947920, XM_004949600, XM_004950820, XM_015273697, XM_015274146, XM_015275241, XM_015275259, XM_015275260, XM_015275261, XM_015275262, XM_015275263, XM_015275264, XM_015276224, XM_015277145, XM_015277146, XM_015277293, XM_015277408, XM_015277409, XM_015277592, XM_015277834, XM_015278173, XM_015278174,
XM_015278175, XM_015278176, XM_015278177, XM_015278178, XM_015278179, XM_015278277, XM_015278278, XM_015278314, XM_015278705, XM_015278708, XM_015278767, XM_015278887, XM_015278888, XM_015278889, XM_015279706, XM_015279781, XM_015279783, XM_015280079, XM_015280082, XM_015280152, XM_015280154, XM_015280157, XM_015280165, XM_015280166, XM_015280167,
XM_015280168, XM_015280169, XM_015280175, XM_015280177, XM_015280178, XM_015280179, XM_015280180, XM_015280182, XM_015280251, XM_015280252, XM_015280708, XM_015280736, XM_015281222, XM_015281223, XM_015281224, XM_015281226, XM_015281227, XM_015281228, XM_015281229, XM_015281230, XM_015281244, XM_015281260, XM_015281411, XM_015281665, XM_015282219,
XM_015282433, XM_015283081, XM_015283352, XM_015283950, XM_015283951, XM_015284959, XM_015284964, XM_015284965, XM_015284966, XM_015284967, XM_015284971, XM_015285129, XM_015285284, XM_015285997, XM_015286003, XM_015286004, XM_015286007, XM_015286046, XM_015286063, XM_015286157, XM_015287209, XM_015287275, XM_015287276, XM_015287278, XM_015287280,
XM_015287281, XM_015287355, XM_015287564, XM_015288544, XM_015288661, XM_015288662, XM_015288673, XM_015288705, XM_015288740, XM_015288794, XM_015288799, XM_015288805, XM_015288813, XM_015288839, XM_015288989, XM_015289474, XM_015289489, XM_015289594, XM_015289726, XM_015289790, XM_015289791, XM_015289969, XM_015289970, XM_015289971, XM_015289973,
XM_015290300, XM_015290301, XM_015290302, XM_015290368, XM_015290369, XM_015290580, XM_015291056, XM_015291525, XM_015291610, XM_015291611, XM_015291612, XM_015291613, XM_015292092, XM_015292124, XM_015292256, XM_015292274, XM_015292324, XM_015293052, XM_015293053, XM_015293054, XM_015294589, XM_015294593, XM_015294594, XM_015294595, XM_015294779,
XM_015296148, XM_015296158, XM_015296174, XM_015296184, XM_015296439, XM_015296702, XM_015296703, XM_015296705, XM_015296708, XM_015296712, XM_015296783, XM_015296784, XM_015296785, XM_015296786, XM_015296788, XM_015296825, XM_015297011, XM_015299459, XM_015301620, XM_416117, XM_417344, XM_419717, XM_420892, XM_421732

microRNA: gga-miR-6572-5p
